Organism: Sus scrofa
Source: Gene Ontology annotations
Aspect: biological process
Evidence codes: IEA electronic annotation

Genes annotated directly (2):
- SHH (sonic hedgehog signaling molecule): involved in, IEA
- WNT3A (Wnt family member 3A): involved in, IEA

GO term: negative regulation of dopaminergic neuron differentiation
Any process that stops, prevents or reduces the frequency, rate or extent of dopaminergic neuron differentiation.
Identifier: GO:1904339
Synonyms: down regulation of dopaminergic neuron differentiation; down-regulation of dopaminergic neuron differentiation; downregulation of dopaminergic neuron differentiation
Parent terms: is a negative regulation of neuron differentiation; is a regulation of dopaminergic neuron differentiation
Regulates: negatively regulates dopaminergic neuron differentiation
